GO term: glyoxalase III activity
Species: Danio rerio
Database: Gene Ontology annotations
Description: Catalysis of the reaction: methylglyoxal + H2O = D-lactate.
Identifier: GO:0019172
Synonyms: (R)-lactate hydro-lyase; D-lactate dehydratase
Parent terms: is a hydro-lyase activity
Aspect: molecular function
Evidence codes: IBA biological aspect of ancestor

Genes annotated directly (2):
- gatd1 (glutamine amidotransferase class 1 domain containing 1): enables, IBA
- park7 (parkinson protein 7): enables, IBA
